# PMC6262310-Table 4.XLSX-miR-1281-ZBTB16 ZBTB16

Organism: Homo sapiens
Source: Enrichr library Rummagene transcription factors
Set type: gene sets mined from supplementary tables of open-access papers
Resource: https://rummagene.com/

Genes (14):
AP1G1 CYLD ESRRA FOXP1 GPR68 NFATC2 PIK3CD PRDM16 PRKCA STAT5B SWAP70 SYK TSC1 ZBTB46

Study: PMC6262310
